Organism: Canis lupus familiaris
Source: Gene Ontology annotations
Aspect: biological process
Evidence codes: IEA electronic annotation

Genes annotated directly (1):
- PROX1 (prospero homeobox 1): involved in, IEA

GO term: endocardium formation
Formation of the endocardium of the heart. The endocardium is an anatomical structure comprised of an endothelium and an extracellular matrix that forms the innermost layer of tissue of the heart, and lines the heart chambers.
Identifier: GO:0060214
Parent terms: is a anatomical structure formation involved in morphogenesis; part of endocardium morphogenesis
